RNA accumulation: decreased (calcium dichloride)
Saccharomyces cerevisiae S288C, Saccharomyces Genome Database phenotype annotations

Parent terms: is a RNA accumulation: decreased

Genes whose perturbation gives this phenotype (1):
- CNB1 (calcineurin regulatory subunit B): null, classical genetics, significant reduction in the accumulation of CRZ1 mRNA in the null mutant treated with CaCl2 in cont PMID:41427904
